CEP192 (Homo sapiens): relations recorded in curated interaction databases

CEP192 interacts with ACBD5 (BioGRID) [PMID 34079125]; ACIN1 (IntAct) [PMID 35709258]; ACTR3 (BioGRID) [PMID 34079125]; AFDN (BioGRID) [PMID 34079125]; AGBL4 (BioGRID) [PMID 36674791]; AGPS (BioGRID) [PMID 34079125]; ALDH16A1 (IntAct) [PMID 35709258]; ALMS1 (BioGRID) [PMID 22895009, 24613305]; AMOT (BioGRID) [PMID 34079125]; ANAPC2 (BioGRID) [PMID 34079125]; ANKEF1 (IntAct) [PMID 35709258]; ANKRD28 (IntAct/BioGRID) [PMID 24255178]; ANXA6 (BioGRID) [PMID 35271311]; AP2B1 (BioGRID) [PMID 34079125]; ARHGAP17 (IntAct) [PMID 35709258]; ARL16 (BioGRID) [PMID 35844135]; ATG16L1 (BioGRID) [PMID 37689310]; AURKA (IntAct/BioGRID) [PMID 20360068, 23443559, 24613305, 26186194, 28514442, 32707033 and 4 more]; AURKB (IntAct/BioGRID) [PMID 29568061, 36736316]; BCL11A (IntAct) [PMID 35709258]; BCLAF1 (IntAct) [PMID 35709258]; BICD1 (BioGRID) [PMID 28718761]; BICD2 (BioGRID) [PMID 28718761]; BNIP3L (BioGRID) [PMID 22895009]; BORCS6 (BioGRID) [PMID 34079125].
CEP192 interacts with C1QBP (IntAct) [PMID 35709258]; CACYBP (BioGRID) [PMID 24613305]; CALML5 (IntAct) [PMID 35709258]; CAMSAP2 (IntAct) [PMID 35709258]; CARD8 (IntAct/BioGRID) [PMID 26186194, 28514442, 33961781]; CCDC14 (IntAct/BioGRID) [PMID 34079125, 35709258]; CDK5RAP2 (BioGRID) [PMID 24613305, 34079125]; CENPJ (IntAct/BioGRID) [PMID 24613305, 26638075]; CEP120 (IntAct/BioGRID) [PMID 26638075]; CEP128 (IntAct/BioGRID) [PMID 26638075]; CEP131 (BioGRID) [PMID 24613305]; CEP135 (IntAct/BioGRID) [PMID 26638075, 34079125]; CEP152 (IntAct/BioGRID) [PMID 24613305, 26638075]; CEP170 (IntAct) [PMID 35709258]; CEP19 (IntAct/BioGRID) [PMID 26638075]; CEP295 (BioGRID) [PMID 24613305]; CEP350 (BioGRID) [PMID 24613305]; CEP63 (IntAct/BioGRID) [PMID 24613305, 26638075, 35709258]; CEP85 (BioGRID) [PMID 22895009, 24613305, 29395067]; CEP89 (IntAct/BioGRID) [PMID 26638075]; CETN1 (BioGRID) [PMID 32060285]; CIP2A (BioGRID) [PMID 25833693]; CLK2 (IntAct) [PMID 35709258]; CLTA (BioGRID) [PMID 34079125]; CNOT2 (BioGRID) [PMID 29395067].
CEP192 interacts with CNOT6L (BioGRID) [PMID 29395067]; CNOT9 (BioGRID) [PMID 29395067]; CNTRL (IntAct/BioGRID) [PMID 26638075]; CNTROB (IntAct/BioGRID) [PMID 26638075]; CSTA (IntAct) [PMID 35709258]; CUL3 (BioGRID) [PMID 35563538]; CYFIP1 (IntAct) [PMID 35709258]; CYLD (IntAct/BioGRID) [PMID 19615732, 22895009, 24613305]; DCD (IntAct) [PMID 35709258]; DCP1A (BioGRID) [PMID 29395067]; DCTN2 (BioGRID) [PMID 34079125]; DCTPP1 (IntAct/BioGRID) [PMID 28514442, 33961781]; DCX (IntAct) [PMID 35709258]; DDX17 (IntAct) [PMID 35709258]; DERA (IntAct) [PMID 35709258]; DEUP1 (BioGRID) [PMID 24613305]; DHFR2 (BioGRID) [PMID 34079125]; DHX9 (IntAct) [PMID 35709258]; DIAPH1 (IntAct/BioGRID) [PMID 26496610]; DLST (IntAct) [PMID 35709258]; DNAJB13 (BioGRID) [PMID 33957083]; DNAJC2 (BioGRID) [PMID 33957083]; DOCK11 (IntAct) [PMID 35709258]; DUSP16 (BioGRID) [PMID 33961781]; DYNLRB1 (BioGRID) [PMID 28718761].
CEP192 interacts with EDC3 (BioGRID) [PMID 29395067]; EGLN2 (BioGRID) [PMID 23932902, 26644182]; EGLN3 (BioGRID) [PMID 26972000]; EIF4B (IntAct) [PMID 35709258]; EIF4ENIF1 (BioGRID) [PMID 29395067]; ELAVL2 (IntAct) [PMID 35709258]; ENO1 (BioGRID) [PMID 22658674]; ENTR1 (BioGRID) [PMID 29395067]; ETV6 (IntAct/BioGRID) [PMID 35140242]; EYA2 (IntAct/BioGRID) [PMID 27880917]; EZH2 (IntAct/BioGRID) [PMID 26496610]; FAM120C (BioGRID) [PMID 29395067]; FAM184A (BioGRID) [PMID 33957083]; FBF1 (IntAct/BioGRID) [PMID 26638075]; FEZ1 (IntAct/BioGRID) [PMID 28514442, 33961781]; FGFR1 (BioGRID) [PMID 36736316]; FGFR2 (BioGRID) [PMID 36736316]; FGFR3 (BioGRID) [PMID 36736316]; FGFR4 (BioGRID) [PMID 36736316]; FLOT2 (BioGRID) [PMID 35271311]; FMR1 (IntAct) [PMID 31413325, 35709258]; FNBP1L (IntAct) [PMID 35709258]; FOXP4 (IntAct) [PMID 35709258]; FTL (BioGRID) [PMID 33961781]; FXR1 (IntAct) [PMID 35709258].
CEP192 interacts with GAPVD1 (IntAct) [PMID 35709258]; GARRE1 (BioGRID) [PMID 29395067]; GMNN (IntAct/BioGRID) [PMID 28514442]; GOLGA1 (BioGRID) [PMID 34079125]; GREB1L (IntAct) [PMID 35709258]; GSK3A (BioGRID) [PMID 36779422]; GSK3B (BioGRID) [PMID 36779422]; H1-2 (IntAct) [PMID 35709258]; HECTD3 (BioGRID) [PMID 33961781]; HECTD4 (IntAct) [PMID 35709258]; HEY1 (BioGRID) [PMID 27129302]; HNRNPL (BioGRID) [PMID 28611215]; HNRNPU (IntAct) [PMID 35709258]; HNRNPUL1 (IntAct) [PMID 35709258]; HOMER3 (IntAct/BioGRID) [PMID 28514442, 33961781]; HOOK1 (BioGRID) [PMID 28718761]; HOOK2 (IntAct) [PMID 34882091]; HOOK3 (BioGRID) [PMID 28718761]; HSPA9 (IntAct) [PMID 35709258]; IGF2BP1 (IntAct) [PMID 35709258]; IGF2BP2 (IntAct) [PMID 35709258]; IGF2BP3 (IntAct) [PMID 35709258]; INA (IntAct) [PMID 35709258]; INTS1 (IntAct) [PMID 35709258]; KCTD15 (IntAct) [PMID 35709258].
CEP192 interacts with KDM1B (IntAct/BioGRID) [PMID 26496610]; KEAP1 (IntAct) [PMID 35709258]; KIAA1671 (BioGRID) [PMID 24613305]; KIF1B (BioGRID) [PMID 29395067]; KIF2A (IntAct/BioGRID) [PMID 26496610]; KIZ (BioGRID) [PMID 24613305]; KPNA4 (IntAct) [PMID 35709258]; KPNB1 (IntAct/BioGRID) [PMID 26496610]; KRT18 (BioGRID) [PMID 34079125]; KRT19 (BioGRID) [PMID 34079125]; KRT8 (BioGRID) [PMID 34079125]; LAMTOR1 (BioGRID) [PMID 35271311]; LARP1 (IntAct) [PMID 35709258]; LARP7 (BioGRID) [PMID 29845934]; LATS1 (IntAct/BioGRID) [PMID 24255178, 34079125]; LATS2 (BioGRID) [PMID 24255178]; LINC00839 (BioGRID) [PMID 30631154]; LOXL4 (BioGRID) [PMID 33961781]; LRRC47 (IntAct) [PMID 35709258]; LZTS2 (BioGRID) [PMID 29395067]; MAGED1 (BioGRID) [PMID 24613305]; MARK3 (BioGRID) [PMID 24613305]; MKRN2 (BioGRID) [PMID 29395067]; MOSPD2 (IntAct) [PMID 35709258]; MOV10 (BioGRID) [PMID 22658674].
CEP192 interacts with MYC (IntAct) [PMID 21150319]; MYO6 (IntAct/BioGRID) [PMID 29467281]; NAV1 (IntAct) [PMID 35709258]; NCBP1 (IntAct) [PMID 35709258]; NCKAP1 (IntAct) [PMID 35709258]; NDC80 (BioGRID) [PMID 34079125]; NDN (IntAct/BioGRID) [PMID 32529326]; NEDD1 (BioGRID) [PMID 22895009, 24613305]; NES (IntAct) [PMID 35709258]; NIN (IntAct/BioGRID) [PMID 26638075, 28718761]; NINL (IntAct/BioGRID) [PMID 26638075, 28718761]; NKTR (IntAct) [PMID 35709258]; NUP153 (IntAct) [PMID 35709258]; NUP155 (BioGRID) [PMID 34079125]; NUP50 (IntAct) [PMID 35709258]; NXF1 (BioGRID) [PMID 22658674]; OBI1 (BioGRID) [PMID 29395067]; ODF2 (IntAct/BioGRID) [PMID 26638075]; OFD1 (IntAct/BioGRID) [PMID 24613305, 26638075]; OSBPL6 (IntAct) [PMID 35709258]; OSBPL9 (IntAct) [PMID 35709258]; PABPC4 (IntAct) [PMID 35709258]; PATL1 (BioGRID) [PMID 29395067]; PCDHB15 (IntAct/BioGRID) [PMID 26496610]; PCM1 (IntAct/BioGRID) [PMID 26638075, 34079125].
CEP192 interacts with PCNT (BioGRID) [PMID 24613305, 34079125]; PFN1 (BioGRID) [PMID 34079125]; PGAM5 (IntAct) [PMID 35709258]; PIPSL (BioGRID) [PMID 33961781]; PJA2 (BioGRID) [PMID 22895009]; PLK4 (IntAct/DIP/BioGRID) [PMID 24613305, 24997597, 26188084, 27872092]; PNN (IntAct) [PMID 35709258]; POC5 (IntAct/BioGRID) [PMID 26638075]; POLD1 (IntAct/BioGRID) [PMID 26496610]; PPIP5K2 (BioGRID) [PMID 35831314]; PPP1CA (IntAct/BioGRID) [PMID 19389623, 29764992]; PRDX2 (IntAct) [PMID 35709258]; PRKN (BioGRID) [PMID 35256949]; PRMT3 (IntAct) [PMID 35709258]; PRMT5 (IntAct) [PMID 35709258]; PRPF19 (BioGRID) [PMID 29395067]; PRRC2A (BioGRID) [PMID 29395067]; PRRC2B (BioGRID) [PMID 29395067]; PXN (BioGRID) [PMID 34079125]; R3HDM2 (BioGRID) [PMID 29395067]; RABEP2 (BioGRID) [PMID 33961781]; RALY (IntAct) [PMID 35709258]; RBM12B (BioGRID) [PMID 22895009]; RBM8A (IntAct) [PMID 35709258]; RET (BioGRID) [PMID 26638075, 34079125].
CEP192 interacts with RHOBTB2 (BioGRID) [PMID 31871319]; RIN3 (IntAct) [PMID 31413325]; RIOX1 (IntAct) [PMID 35709258]; RNF214 (BioGRID) [PMID 29395067]; RNF41 (IntAct/BioGRID) [PMID 26496610]; RNPS1 (IntAct) [PMID 35709258]; RPGRIP1L (IntAct/BioGRID) [PMID 26638075]; RPL18 (IntAct) [PMID 35709258]; RPL24 (IntAct) [PMID 35709258]; RPL32 (IntAct) [PMID 35709258]; RPL4 (IntAct) [PMID 35709258]; RPS2 (IntAct) [PMID 35709258]; RPS20 (IntAct) [PMID 35709258]; S100A10 (BioGRID) [PMID 35271311]; S100A8 (IntAct) [PMID 35709258]; S100P (BioGRID) [PMID 33961781]; SAMD4B (BioGRID) [PMID 29395067]; SAP18 (IntAct) [PMID 35709258]; SASS6 (IntAct/BioGRID) [PMID 26638075, 34079125]; SCAF8 (IntAct) [PMID 35709258]; SDCCAG8 (BioGRID) [PMID 22895009]; SEC13 (IntAct) [PMID 35709258]; SEC16A (IntAct) [PMID 35709258]; SEPTIN10 (BioGRID) [PMID 34079125]; SFN (IntAct/BioGRID) [PMID 36931259].
CEP192 interacts with SH2D3C (IntAct/BioGRID) [PMID 31980649]; SHBG (BIND) [PMID 15862967]; SIL1 (IntAct/BioGRID) [PMID 28514442, 33961781]; SKP2 (BioGRID) [PMID 23932902]; SLC25A3 (IntAct) [PMID 35709258]; SLMAP (IntAct/BioGRID) [PMID 24255178]; SMG6 (BioGRID) [PMID 29395067]; SON (IntAct) [PMID 35709258]; SPATA2 (BioGRID) [PMID 24613305]; SRCIN1 (IntAct) [PMID 35709258]; SRRM1 (IntAct) [PMID 35709258]; SRRM2 (IntAct) [PMID 35709258]; SRSF1 (IntAct) [PMID 35709258]; SRSF10 (IntAct) [PMID 35709258]; SRSF3 (IntAct) [PMID 35709258]; SRSF6 (IntAct) [PMID 35709258]; SRSF7 (IntAct) [PMID 35709258]; STIL (BioGRID) [PMID 34079125]; SYNE3 (BioGRID) [PMID 34079125]; TBK1 (BioGRID) [PMID 36736316]; TDRD3 (BioGRID) [PMID 29395067]; TH (IntAct) [PMID 35709258]; THRAP3 (IntAct) [PMID 35709258]; TNRC6A (BioGRID) [PMID 29395067]; TNRC6B (BioGRID) [PMID 29395067].
CEP192 interacts with TNRC6C (BioGRID) [PMID 29395067]; TOP3B (BioGRID) [PMID 35748872]; TRA2B (IntAct) [PMID 35709258]; TRIM21 (IntAct) [PMID 35709258]; TRIM25 (BioGRID) [PMID 29395067]; TRIM37 (BioGRID) [PMID 24613305, 32908313]; UBC (BioGRID) [PMID 23314748]; UBE2E3 (IntAct) [PMID 19549727]; ULK3 (BioGRID) [PMID 36736316]; UPF1 (IntAct) [PMID 35709258]; USP42 (BioGRID) [PMID 24613305]; VASP (BioGRID) [PMID 34079125]; VCL (BioGRID) [PMID 34079125]; VIRMA (BioGRID) [PMID 29507755]; WASL (IntAct) [PMID 35709258]; WIPF2 (IntAct) [PMID 35709258]; XRN1 (BioGRID) [PMID 29395067]; YBX1 (IntAct) [PMID 35709258]; YWHAB (IntAct/BioGRID) [PMID 36931259]; YWHAG (IntAct/BioGRID) [PMID 36931259]; YWHAH (IntAct/BioGRID) [PMID 36931259]; YWHAQ (IntAct/BioGRID) [PMID 36931259]; YWHAZ (IntAct/BioGRID) [PMID 36931259]; ZBTB10 (BioGRID) [PMID 22895009]; ZFP36 (BioGRID) [PMID 29395067].
CEP192 interacts with ZNF318 (IntAct) [PMID 35709258]; ZYX (BioGRID) [PMID 34079125].
CEP192 is in a complex with PLK4 (IntAct) [PMID 14681455].